Organism: Homo sapiens
Source: Harmonizome dataset TargetScan Predicted Conserved microRNA Targets
Set type: microRNA
Association: target gene-microRNA associations predicted using conserved miRNA seed sequences
Measurement: association by computational motif search

Genes (667):
UBE2H ABCC8 MINDY3 PEX5 CCDC71L RUNX3 ELAVL3 WDR35 ACSL6 GRIP1 TMPRSS2 BMP10 PAXBP1 AKAP13 CD24 CRISPLD1 RASL11B INSIG2 FZD2 ZNF804A RICTOR PPP4R3B MARK1 CCN3 PPIH
METAP1 GOLGB1 CAP2 COL5A1 ABHD2 CMIP TTK PLXNA2 STRN3 PLEKHM3 MAPRE1 AQP4 PSIP1 TAOK1 STXBP3 ADAMTS5 MAEA VANGL1 RUNX2 PRKAA1 PTPRJ NFIB KIAA1671 COQ10B PRDM12
FRMD6 DMD CCDC178 VPS13D CREM FOXG1 UBE2D3 TBL1XR1 ROBO2 DYNC1LI1 SLAIN1 RAB11A FRMD4A AZIN1 TNKS2 GNAO1 ITSN1 BICRA GPR62 EWSR1 COG3 CPNE8 EPC2 SLC2A13 IMPACT
NR1H4 VSX2 EBF3 SLC35A2 FAM168B NRP1 FHIP2A HS6ST2 B3GAT1 STARD13 EIF4G2 IPMK ACTR6 SLC44A1 FBXO45 ZMYM2 AP1S1 TCF12 TPD52L3 SMC3 ZC3H12B FAM91A1 KMT2E LRP6 WAC
MYO9B SPAG9 GPX8 ZFHX4 OGA VANGL2 CSMD1 RALGAPB SENP2 NOVA1 PPP2R5A DLX5 KAT6B XKRX PARD6B FSTL1 PCF11 PDE7A SMARCA4 GRM5 SHROOM3 CDYL HNRNPA3 SCHIP1 RBM7
PLPP3 MOSMO ECPAS IQCJ-SCHIP1 KCNQ3 MAP3K1 PHF13 MEX3B ABLIM2 FCHO2 RBMS2 CYBRD1 MAPK14 CD81 SFPQ INSM1 HMGB1 DGKI MAP7D1 SS18 STEAP2 JAM3 ABTB2 SLC20A2 RUFY3
GREB1 DPYSL5 SLC16A1 PTPN11 HMGB2 PFKFB2 SUPT16H FGF9 YTHDF3 ADAMTSL1 LY75 GRID1 ASAP2 KLF15 NADK2 AAK1 BRD3 ANKS1A NUDT10 POU2F1 ADRB1 EPS8 CEP104 TAMALIN MEIS1
PAM MKRN2 RORA C6orf141 HIF1A TET3 CHP2 FNDC3B ADGRG1 TSHZ3 KLF12 KRAS PGAM1 USP6 SNX9 HNRNPUL2 LPAR1 UBE2E1 TOP1 NRIP1 SLC38A2 HAPSTR1 JPH1 LRRTM3 INTS6
GABPB1 PLEKHA1 RABEP1 ARX PRR15 NFASC SRSF10 ATAD2B KPNA6 CKAP4 EMP2 ADAM9 ARID4B R3HDM2 ZNRF3 SOX9 APC ADPGK SNTB2 HMGB3 EMSY ELF5 TSHZ2 CSRNP2 ATRX
RBMS1 CBX3 EIF2AK3 MNT INPP5B NSD1 IGF2R SAMD12 NEDD9 ESRP1 MECOM TMEM132D EPB41L3 SNN MBOAT2 NPAT XYLT1 C21orf91 ARID5B SFRP2 SLC4A8 CEP57 FZD3 LPCAT3 HHEX
TET2 ATP2B1 NAA15 AXIN2 TBX18 PISD CAMSAP2 LZTS2 PHF3 VAV2 GPRC5A PTK2 REV1 UBR5 SPOCK1 FOXP2 LDLRAD4 MYO5B KY SALL1 RAI1 SORT1 SEPTIN11 CLASP2 PRICKLE1
PPARGC1B NDFIP1 UNC119 SLC39A14 TRIM9 SAP30L SORCS3 DIDO1 ZBTB10 CTBS PTPRU KCNC1 DENR KCTD4 TGIF2 BMPR1B SOX13 SLITRK4 DOK6 CNST FOXO1 SELENOI TANC2 PTPN9 ERLIN1
NOTCH1 ZNF362 RBMS3 AFAP1 SLCO4C1 TBL1X ARF1 CTBP1 AMBRA1 IDH2 KIF1B KMT2D PRDM16 RBL2 MAP1B EHMT1 ARL8A CCNJ PKNOX1 MTSS2 HNRNPDL ZFP36L2 GSK3B PAFAH1B1 TNS3
FBXO32 RGMA NLK HAPLN1 BRPF1 CCNT2 C8orf44-SGK3 ARAP2 TES LNPK CAB39L SGK3 HDX GOLGA1 HIPK2 DPP8 ATP1B1 EIF4E LSM14B NF1 RAB39B TRMT1L ST18 RASAL2 UBE3A
UBE2D1 ATP10D SCAP EFNB3 TLX2 PUM1 EZH2 PLCG1 ELOVL5 BCLAF3 ACVR1B ITGB8 FZD4 DDX3X NEK7 MBTPS2 ANKRD11 GCLC ATP1B2 GET4 FOXC1 SCUBE1 RBM15B WASHC4 DCP2
SHISA6 CHFR ATG7 MAP2K4 USP24 PHLDA1 APP KDM6A SATB1 SH3PXD2A RAB1A NUDCD1 NACC2 SPIN1 HOXA4 MED14 ANKRD50 DAG1 IKZF4 AP4E1 PPP1CB SIX3 BZW1 ATP6V1A SCN4B
TFAP4 CHGA AFF3 CCDC186 MACIR KLF9 GNG12 ZNF654 ARHGDIB RIPOR2 FLNB NYAP2 ETV1 NR3C1 NREP RNF139 ID4 PMEPA1 CNEP1R1 NAP1L1 UBE2B CDH2 TRERF1 ZFHX3 UGGT1
GRIK2 RPS6KA3 PBX3 ARHGAP26 USP47 PTCH1 ZFTA ADAM17 KPNA3 DCAF7 PCDH10 UCK2 FBN1 PHF6 CDKN2B PPFIA1 ZNF532 ZC3H11A HNF4G MAP3K13 ALG9 RMND5A ALCAM MAP3K5 IPO8
USF3 CAMTA1 CPEB1 PTPRS SKP1 CACNA1D CELF4 DNAAF9 GLRX5 CHRAC1 ANKRD17 RANBP9 DCAF10 SOCS1 PLPPR5 MITF DYRK2 TULP4 TCF4 GPR85 KIF11 ZSWIM5 MBD2 ANKRD6 MRGBP
ATP8A1 SLC4A4 PPARA MYCN TMED10 SMIM21 ULK2 RAB11FIP4 H2AZ2 MYO10 ADGRL2 TRAPPC8 MFSD6 DAB2IP MEIS2 SIX4 CAV3 PDE4A GRIA4 ADAMTS19 BACH2 VPS37B EFNB2 ZNF609 CDC42EP3
CTDSPL IQSEC1 NACC1 TEAD1 TMEM196 FBXO11 UBE2W DNAJC5 SCRIB ZBTB18 RPRD2 SORBS1 CDKN1A CSNK1A1 CPD PCDH11X AGO4 PRRT4 SLAIN2 ERMN GJA1 TEX261 FAT3 TENT4B ARHGEF3
EPB41L4B LRCH4 GPCPD1 CACNA1C AP1S3 KLHL28 VPS4B ST6GALNAC3 CACNA2D2 TXLNG SSH1 MON2 SCAI MEGF9 LMX1A ARNT RAB27A CSNK1D RNF125 RALGPS1 ARL3 FAM117B ARSJ MAFK BRSK2
BICD2 SPRY3 ANK1 CREBZF FAM199X RALBP1 GNAI3 IPO7 PHACTR2 MIER1 FAM222B RTN4RL1 SETBP1 SPTBN1 RASD2 MGAT4A ZNF704 NR2F2 SESTD1 ACVR2B PDE4D FOXF1 SRSF1 TIA1 SOX5
ZFAND5 ADCY1 PCDH11Y PGRMC2 TPRG1 PAX8 EPHA7 DLC1 SLC23A2 SOX6 DYRK1A ZNF148 CHD7 PERP SSPN QKI UBA6 ZNF24 ANKRD33B ADAM12 MSRB3 ARID2 CDK6 ACSL4 SHANK2
ZNF618 CUX1 BCL11B AGPS YAF2 FAM110B LRCH1 TENM1 XPO4 PPARGC1A PAPOLG DICER1 TMOD1 MTDH SRF LINC02898 MTMR2 LARP4 NR5A2 CCDC68 PURB PPP3CA ZMAT3 VAPA NUFIP2
PGAP1 MSI1 AQP2 CREB1 RUNX1T1 MBNL3 RAB11FIP1 RBFOX2 IKZF2 SYNCRIP DIP2B MEF2D SPTLC2 HNRNPU SNX27 PI15 NFIA KCNN3 ZBTB41 AMMECR1 ANKRD52 OTULINL SH3TC2 TNRC6B SOCS7
ZBTB34 GATAD2B NT5C2 CELF2 MLEC NPAS3 SRRM4 FBXO33 ZNF518A OTULIN MXD1 NFAT5 C1orf21 ARRB1 KCMF1 STXBP4 SLC7A11

Gene set: hsa-miR-582-5p
Link: http://www.targetscan.org/cgi-bin/targetscan/vert_70/targetscan.cgi?mirg=hsa-miR-582-5p
